# Kptn

Organism: Mus musculus
Source: miEAA, NPInter mature

microRNAs (12):
- mmu-miR-34c-3p
- mmu-miR-24-1-5p
- mmu-miR-421-3p
- mmu-miR-188-3p
- mmu-miR-211-5p
- mmu-miR-214-3p
- mmu-miR-883a-3p
- mmu-miR-672-5p
- mmu-miR-761
- mmu-miR-717
- mmu-miR-377-3p
- mmu-miR-204-5p
